Organism: Rattus norvegicus
Source: Alliance of Genome Resources disease annotations
Evidence codes: IEA electronic annotation

Associated genes (1):
- Smchd1 (structural maintenance of chromosomes flexible hinge domain containing 1): implicated via orthology, IEA based on smchd1 (Dre)

Further genes annotated to more specific terms (2):
Txnl4a, Txnl4b

Disease: choanal atresia
A congenital abnormality that is characterized by a blocked CHOANAE, the opening between the nose and the NASOPHARYNX. Blockage can be unilateral or bilateral; bony or membranous.
Identifier: DOID:9574
Synonyms: atresia of nares; choanal atresias; imperforate nares
Parent terms: is a nasal cavity disease; is a Respiratory System Abnormalities
Child terms with annotated genes: Burn-McKeown syndrome (2)
